Organism: Candidozyma auris
Source: Gene Ontology annotations
Aspect: cellular component
Evidence codes: IEA electronic annotation

Genes annotated directly (3):
- CJI97_002367: part of, IEA
- CJI97_002374: part of, IEA
- CJI97_004410: part of, IEA

GO term: GPI-anchor transamidase complex
An enzyme complex which in humans and yeast consists of at least five proteins; for example, the complex contains GAA1, GPI8, PIG-S, PIG-U, and PIG-T in human, and Gaa1p, Gab1p, Gpi8p, Gpi16p, and Gpi17p in yeast. Catalyzes the posttranslational attachment of the carboxy-terminus of a precursor protein to a GPI-anchor.
Identifier: GO:0042765
Synonyms: GPIT complex
Parent terms: is a caspase complex; is a membrane protein complex; is a endoplasmic reticulum protein-containing complex; is a transferase complex; part of endoplasmic reticulum membrane
